# trim29

Organism: Homo sapiens
Source: Harmonizome dataset GeneRIF Biological Term Annotations
Set type: biological term
Association: gene-biological term associations from literature-supported statements describing functions of genes
Measurement: association by literature curation

tripartite motif containing 29. The protein encoded by this gene belongs to the TRIM protein family. It has multiple zinc finger motifs and a leucine zipper motif. It has been proposed to form homo- or heterodimers which are involved in nucleic acid binding. Thus, it may act as a transcriptional regulatory factor involved in carcinogenesis and/or differentiation. It may also function in the suppression of radiosensitivity since it is associated with ataxia telangiectasia phenotype. [provided by RefSeq, Jul 2008] (NCBI Entrez Gene Database, 23650)

Genes (18):
ATM, KAT5, MAPKAPK2, SLC7A5, TP63, CCND1, CEACAM5, CTNNB1, MUC1, NKX2-1, NTRK2, TRIM29, TWIST1, UBE2C, HDAC9, MCM7, TP53, KRT5
